Organism: Mus musculus
Source: Mouse Genome Informatics, Mammalian Phenotype annotations of single-gene genotypes
Further genes annotated only to more specific terms: 442

Genes whose perturbation gives this phenotype (137):
- H2-Ab1 (histocompatibility 2, class II antigen A, beta 1): H2-Ab1<b-tm1Doi>/H2-Ab1<b-tm1Doi> PMID:1909605; H2-Ab1<bm12>/H2-Ab1<bm12> PMID:12507777
- Tyk2 (tyrosine kinase 2): Tyk2<tm1Shmd>/Tyk2<tm1Shmd> PMID:11070174
- Bad (BCL2-associated agonist of cell death): Bad<tm1Sjk>/Bad<tm1Sjk> PMID:12876200
- Nedd9 (neural precursor cell expressed, developmentally down-regulated gene 9): Nedd9<tm1Miku>/Nedd9<tm1Miku> PMID:16148091
- Pstpip1 (proline-serine-threonine phosphatase-interacting protein 1): Pstpip1<tm1Spg>/Pstpip1<tm1Spg>
- Ctsc (cathepsin C): Ctsc<tm1Ley>/Ctsc<tm1Ley> PMID:10411926
- Nrp1 (neuropilin 1): Nrp1<tm1Ddg>/Nrp1<tm1Ddg> PMID:20512151
- Cdkn2c (cyclin dependent kinase inhibitor 2C): Cdkn2c<tm1Yxi>/Cdkn2c<tm1Yxi> PMID:9744866
- Fyn (Fyn proto-oncogene, Src family tyrosine kinase): Fyn<tm1Sor>/Fyn<tm1Sor> PMID:1387588
- Ccr6 (C-C motif chemokine receptor 6): Ccr6<tm1(EGFP)Irw>/Ccr6<tm1(EGFP)Irw> PMID:12928364; Ccr6<tm1Lira>/Ccr6<tm1Lira> PMID:17615242
- Tnfrsf9 (tumor necrosis factor receptor superfamily, member 9): Tnfrsf9<em1Ygch>/Tnfrsf9<em1Ygch> PMID:23974926; Tnfrsf9<em2Ygch>/Tnfrsf9<em2Ygch> PMID:23974926
- Orai2 (ORAI calcium release-activated calcium modulator 2): Orai2<tm1.1(KOMP)Vlcg>/Orai2<tm1.1(KOMP)Vlcg> PMID:28294127
- Id3 (inhibitor of DNA binding 3): Id3<tm1Zhu>/Id3<tm1Zhu> PMID:10454544
- Dbnl (drebrin-like): Dbnl<Gt(betageo)11Byg>/Dbnl<Gt(betageo)11Byg> PMID:16055701
- Cd70 (CD70 antigen): Cd70<tm1.1Jda>/Cd70<tm1.1Jda> PMID:23269247
- Itga4 (integrin alpha 4): Itga4<tm1Mgin>/Itga4<tm1Mgin> PMID:16470243
- Itpkb (inositol 1,4,5-trisphosphate 3-kinase B): Itpkb<T-less>/Itpkb<T-less> PMID:15064401
- Spn (sialophorin): Spn<tm1Bam>/Spn<tm1Bam> PMID:7566153
- Birc3 (baculoviral IAP repeat-containing 3): Birc3<tm1Rgk>/Birc3<tm1Rgk> PMID:16382159
- Il15ra (interleukin 15 receptor, alpha chain): Il15ra<tm1Wjl>/Il15ra<tm1Wjl> PMID:18796634
- Dusp5 (dual specificity phosphatase 5): Dusp5<tm1a(KOMP)Wtsi>/Dusp5<tm1a(KOMP)Wtsi> PMID:27936095
- Selp (selectin, platelet): Selp<tm1Bay>/Selp<tm1Bay> PMID:12096034
- Itgb2 (integrin beta 2): Itgb2<tm1.1Arte>/Itgb2<tm1.1Arte> PMID:23823319
- Ccr7 (C-C motif chemokine receptor 7): Ccr7<tm1Rfor>/Ccr7<tm1Rfor> PMID:10520991
- Trp53bp2 (transformation related protein 53 binding protein 2): Trp53bp2<tm1Cdlo>/Trp53bp2<+> PMID:19251665
- Ctss (cathepsin S): Ctss<tm1Hap>/Ctss<tm1Hap> PMID:15661938
- Slc1a5 (solute carrier family 1 (neutral amino acid transporter), member 5): Slc1a5<tm1Tac>/Slc1a5<tm1Tac> PMID:24792914
- Il2ra (interleukin 2 receptor, alpha chain): Il2ra<tm1Dw>/Il2ra<tm1Dw> PMID:7584142
- Il16 (interleukin 16): Il16<tm1Korn>/Il16<tm1Korn> PMID:15728482
- Atm (ataxia telangiectasia mutated): Atm<tm1Bal>/Atm<tm1Bal> PMID:8843194
- Ppp1r18 (protein phosphatase 1, regulatory subunit 18): Ppp1r18<em1Mgin>/Ppp1r18<em1Mgin> PMID:35766979; Ppp1r18<em3Mgin>/Ppp1r18<em3Mgin> PMID:35766979
- Tagln2 (transgelin 2): Tagln2<tm1Cdj>/Tagln2<tm1Cdj> PMID:25869671
- Pdia6 (protein disulfide isomerase associated 6): Pdia6<em1Btlr>/Pdia6<m1Btlr> PMID:31985756
- Ciita (class II transactivator): Ciita<tm1Ccum>/Ciita<tm1Ccum> PMID:8624807
- Lat2 (linker for activation of T cells family, member 2): Lat2<tm1Wz>/Lat2<tm1Wz> PMID:17081783; Lat2<tm3.1Wz>/Lat2<tm3.1Wz> PMID:22308309; Lat2<tm1Wz>/Lat2<tm1Wz> PMID:22308309
- Tnk2 (tyrosine kinase, non-receptor, 2): Tnk2<tm1.2Npma>/Tnk2<tm1.2Npma> PMID:36376335
- Foxo3 (forkhead box O3): Foxo3<Gt(XAO26)Byg>/Foxo3<Gt(XAO26)Byg> PMID:15308101
- Ndfip1 (Nedd4 family interacting protein 1): Ndfip1<Gt(RRD002)Byg>/Ndfip1<Gt(RRD002)Byg> PMID:17137798; Ndfip1<Gt(RRD002)Byg>/Ndfip1<Gt(RRD002)Byg> PMID:23851689
- Cd69 (CD69 antigen): Cd69<tm1Naka>/Cd69<tm1Naka> PMID:22474373
- 5730403I07Rik (RIKEN cDNA 5730403I07 gene): 5730403I07Rik<em8Gpt>/5730403I07Rik<em8Gpt> PMID:36038289
- Rab13 (RAB13, member RAS oncogene family): Rab13<tm1.1Ktg>/Rab13<tm1.1Ktg> PMID:25074980
- Inpp5d (inositol polyphosphate-5-phosphatase D): Inpp5d<tm1Rkh>/Inpp5d<tm1Rkh> PMID:10606629
- Rasgrp1 (RAS guanyl releasing protein 1): Rasgrp1<lag>/Rasgrp1<lag> PMID:12932358
- Kcnn4 (potassium intermediate/small conductance calcium-activated channel, subfamily N, member 4): Kcnn4<tm1Jemn>/Kcnn4<tm1Jemn> PMID:15347667
- Pvrig (poliovirus receptor related immunoglobulin domain containing): Pvrig<tm1.2Sgng>/Pvrig<tm1.2Sgng> PMID:30659055
- Ctla4 (cytotoxic T-lymphocyte-associated protein 4): Ctla4<tm1Shr>/Ctla4<tm1Shr> PMID:19188497
- Myd88 (myeloid differentiation primary response gene 88): Myd88<tm1Aki>/Myd88<tm1Aki> PMID:12447442; Myd88<tm1Aki>/Myd88<tm1Aki> PMID:15800576
- Gimap4 (GTPase, IMAP family member 4): Gimap4<tm1Jcbs>/Gimap4<tm1Jcbs> PMID:16569770
- Efs (embryonal Fyn-associated substrate): Efs<tm1Kale>/Efs<tm1Kale> PMID:16314525
- Stk4 (serine/threonine kinase 4): Stk4<tm1.1Kina>/Stk4<tm1.1Kina> PMID:19339990; Stk4<tm1.2Wtao>/Stk4<tm1.2Wtao> PMID:19692642; Stk4<tm1Dlim>/Stk4<tm1Dlim> PMID:19786569
- Lat (linker for activation of T cells): Lat<tm1.1Lov>/Lat<tm1.1Lov> PMID:12065840
- Ptpn6 (protein tyrosine phosphatase, non-receptor type 6): Ptpn6<me-v>/Ptpn6<me-v> PMID:1756226
- Tax1bp1 (Tax1 (human T cell leukemia virus type I) binding protein 1): Tax1bp1<tm1Ktj>/Tax1bp1<tm1Ktj> PMID:18239685
- Zfp574 (zinc finger protein 574): Zfp574<m1Btlr>/Zfp574<m1Btlr> PMID:39047044
- Stk10 (serine/threonine kinase 10): Stk10<tm1Hkar>/Stk10<tm1Hkar> PMID:10692593
- Cmah (cytidine monophospho-N-acetylneuraminic acid hydroxylase): Cmah<tm1Ykoz>/Cmah<tm1Ykoz> PMID:17296732
- Zap70 (zeta-chain (TCR) associated protein kinase): Zap70<st>/Zap70<st> PMID:9208839; Zap70<mur>/Zap70<mur>
- Trip10 (thyroid hormone receptor interactor 10): Trip10<tm1.1Geha>/Trip10<tm1.1Geha> PMID:20805498
- Fas (Fas cell surface death receptor): Fas<lpr>/Fas<lpr> PMID:3009614
- Pik3cg (phosphatidylinositol-4,5-bisphosphate 3-kinase catalytic subunit gamma): Pik3cg<tm1Pngr>/Pik3cg<tm1Pngr> PMID:10669416
- Myo1g (myosin IG): Myo1g<tm1.2Mfk>/Myo1g<tm1.2Mfk> PMID:25083865
- Wipf1 (WAS/WASL interacting protein family, member 1): Wipf1<tm1Geha>/Wipf1<tm1Geha> PMID:11869681
- Dgkz (diacylglycerol kinase zeta): Dgkz<tm1Gak>/Dgkz<tm1Gak> PMID:12883552
- Bcat1 (branched chain aminotransferase 1, cytosolic): Bcat1<tm1.2Eaa>/Bcat1<tm1.2Eaa> PMID:24847056
- Ccl2 (C-C motif chemokine ligand 2): Ccl2<tm1Rol>/Ccl2<tm1Rol> PMID:16728728
- Fasl (Fas ligand): Fasl<gld>/Fasl<gld> PMID:3009614
- Fyb1 (FYN binding protein 1): Fyb1<tm1Gak>/Fyb1<tm1Gak> PMID:17646386
- Bcl2l1 (BCL2-like 1): Bcl2l1<tm1Cant>/Bcl2l1<tm1Cant> PMID:12093873
- Tcf4 (transcription factor 4): Tcf4<tm1.1Hmb>/Tcf4<tm1.1Hmb> PMID:18384878
- Ptprc (protein tyrosine phosphatase receptor type C): Ptprc<tm1Tyb>/Ptprc<tm1Tyb> PMID:10508267
- Lbr (lamin B receptor): Lbr<lym3>/Lbr<lym3> PMID:22105998
- Mir155 (microRNA 155): Mir155<tm1.1Rsky>/Mir155<tm1.1Rsky> PMID:17463289; Mir155<tm1.1Rsky>/Mir155<tm1.1Rsky> PMID:26163372
- Npc2 (NPC intracellular cholesterol transporter 2): Npc2<tm1Plob>/Npc2<tm1Plob> PMID:17389239
- Tgm2 (transglutaminase 2, C polypeptide): Tgm2<tm1.1Rmgr>/Tgm2<tm1.1Rmgr> PMID:11274171
- Cd3g (CD3 antigen, gamma polypeptide): Cd3g<tm1Amk>/Cd3g<tm1Amk> PMID:11160319
- Bcl2 (B cell leukemia/lymphoma 2): Bcl2<tm1Tsu>/Bcl2<tm1Tsu> PMID:7812968
- Il21r (interleukin 21 receptor): Il21r<tm1Day>/Il21r<tm1Day> PMID:11970879
- Rorc (RAR-related orphan receptor gamma): Rorc<tm1Amj>/Rorc<tm1Amj> PMID:10963675
- Panx1 (pannexin 1): Panx1<tm1.2Vmd>/Panx1<tm1.2Vmd> PMID:21508259
- Nfatc1 (nuclear factor of activated T cells, cytoplasmic, calcineurin dependent 1): Nfatc1<tm1Glm>/Nfatc1<tm2Glm> PMID:9462518
- Mgat5 (mannoside acetylglucosaminyltransferase 5): Mgat5<tm1Jwd>/Mgat5<tm1Jwd> PMID:10700233
- Cd247 (CD247 antigen): Cd247<tm2.1Lov>/Cd247<tm2.1Lov> PMID:22945921
- Pirb (paired Ig-like receptor B): Pirb<tm1Ttk>/Pirb<tm1Ttk> PMID:12021780
- Dmtf1 (cyclin D binding myb like transcription factor 1): Dmtf1<tm1Cjs>/Dmtf1<tm1Cjs> PMID:10898794
- Cd27 (CD27 antigen): Cd27<tm1Jbo>/Cd27<tm1Jbo> PMID:11062504
- Smad3 (SMAD family member 3): Smad3<tm1Cxd>/Smad3<tm1Cxd> PMID:10064594
- Cd5 (CD5 antigen): Cd5<tm1.1Chra>/Cd5<tm1.1Chra> PMID:22904299
- Lax1 (lymphocyte transmembrane adaptor 1): Lax1<tm1Wz>/Lax1<tm1Wz> PMID:15843560
- Cd80 (CD80 antigen): Cd80<tm1Lbgn>/Cd80<tm1Lbgn> PMID:11169445
- Vav1 (vav guanine nucleotide exchange factor 1): Vav1<tm1Tyb>/Vav1<tm1Tyb> PMID:16169499; Vav1<tm1Tyb>/Vav1<tm1Tyb> PMID:14623913; Vav1<tm1Tyb>/Vav1<tm1Tyb> PMID:17923690; 3 more
- Lcp2 (lymphocyte cytosolic protein 2): Lcp2<twm>/Lcp2<twm>
- Cxcl10 (C-X-C motif chemokine ligand 10): Cxcl10<tm1Adl>/Cxcl10<tm1Adl> PMID:11907072
- Ifit1 (interferon-induced protein with tetratricopeptide repeats 1): Ifit1<tm1(KOMP)Vlcg>/Ifit1<tm1(KOMP)Vlcg> PMID:24198415
- Sgpl1 (sphingosine phosphate lyase 1): Sgpl1<Gt(ROSA)78Sor>/Sgpl1<Gt(ROSA)78Sor> PMID:22781001
- Mirc14: Mirc14<tm1.2Flv>/Mirc14<tm1.2Flv> PMID:23623381
- Fgl2 (fibrinogen-like protein 2): Fgl2<tm1Pam>/Fgl2<tm1Pam> PMID:18097026
- Sema3a (sema domain, immunoglobulin domain (Ig), short basic domain, secreted, (semaphorin) 3A): Sema3a<tm1.1Tyag>/Sema3a<tm1.1Tyag> PMID:20512151
- Lag3 (lymphocyte-activation gene 3): Lag3<tm1Doi>/Lag3<tm1Doi> PMID:15100286
- Ntan1 (N-terminal Asn amidase): Ntan1<tm1Avar>/Ntan1<tm1Avar> PMID:10805755
- Sele (selectin, endothelial cell): Sele<tm1Roml>/Sele<tm1Roml> PMID:12096034
- Cxcr2 (C-X-C motif chemokine receptor 2): Cxcr2<tm1Mwm>/Cxcr2<tm1Mwm> PMID:11801688
- Rnf20 (ring finger protein 20): Rnf20<Gt(RRJ249)Byg>/Rnf20<+> PMID:26854224
- Prkcq (protein kinase C, theta): Prkcq<tm1.1Bai>/Prkcq<tm1.1Bai> PMID:12782715
- Spns2 (SPNS lysolipid transporter 2, sphingosine-1-phosphate): Spns2<tm1.2Nmoc>/Spns2<tm1.2Nmoc> PMID:22406534
- Il1r2 (interleukin 1 receptor, type II): Il1r2<tm1.2Mchc>/Il1r2<tm1.2Mchc> PMID:38329807
- Itga6 (integrin alpha 6): Itga6<tm1Son>/Itga6<tm1Son> PMID:9763436
- Socs1 (suppressor of cytokine signaling 1): Socs1<tm1.1Ayr>/Socs1<tm1.1Ayr> PMID:26163372
- Jak3 (Janus kinase 3): Jak3<tm1Tks>/Jak3<tm1Tks> PMID:8777722; Jak3<tm1Ljb>/Jak3<tm1Ljb> PMID:9016869
- Coro1a (coronin, actin binding protein 1A): Coro1a<ptcd>/Coro1a<ptcd> PMID:18836449; Coro1a<koy>/Coro1a<koy> PMID:18836449; Coro1a<ptcd>/Coro1a<tm1Achn> PMID:18836449
- Nsmaf (neutral sphingomyelinase (N-SMase) activation associated factor): Nsmaf<tm1Mkr>/Nsmaf<tm1Mkr> PMID:10228161
- Cbl (Cbl proto-oncogene): Cbl<tm1Wlan>/Cbl<tm1Wlan> PMID:12591907; Cbl<tm1Ddlb>/Cbl<tm1Ddlb> PMID:12591907; Cbl<tm1Ddlb>/Cbl<tm2Wlan> PMID:16211006
- Nfatc2 (nuclear factor of activated T cells, cytoplasmic, calcineurin dependent 2): Nfatc2<tm1Srf>/Nfatc2<tm1Srf> PMID:9710223; Nfatc2<tm1Srf>/Nfatc2<tm1Srf> PMID:9442388
- Lrrc8a (leucine rich repeat containing 8A VRAC subunit A): Lrrc8a<tm1.1Geha>/Lrrc8a<tm1.1Geha> PMID:24752297
- Tcra (T cell receptor alpha chain): Tcra<tm1Mjo>/Tcra<+> PMID:7561698
- Gnai2 (G protein subunit alpha i2): Gnai2<tm1Lbi>/Gnai2<tm1Lbi> PMID:17289675
- Gnai3 (G protein subunit alpha i3): Gnai3<tm1Lbi>/Gnai3<tm1Lbi> PMID:17289675
- Skap1 (src family associated phosphoprotein 1): Skap1<Gt713Lex>/Skap1<Gt713Lex> PMID:17646386
- Tnfrsf14 (tumor necrosis factor receptor superfamily, member 14 (herpesvirus entry mediator)): Tnfrsf14<tm1Kpf>/Tnfrsf14<tm1Kpf> PMID:15696194
- Irf7 (interferon regulatory factor 7): Irf7<tm1Ttg>/Irf7<tm1Ttg> PMID:15800576
- Mcph1 (microcephaly, primary autosomal recessive 1): Mcph1<tm1.2Kali>/Mcph1<tm1.2Kali> PMID:20107607
- Tnf (tumor necrosis factor): Tnf<tm2Gkl>/Tnf<+> PMID:18439426
- Grk6 (G protein-coupled receptor kinase 6): Grk6<tm1.1Mca>/Grk6<tm1.1Mca> PMID:12032308
- Agtpbp1 (ATP/GTP binding protein 1): Agtpbp1<atms>/Agtpbp1<atms> PMID:12787314
- Traf3 (TNF receptor-associated factor 3): Traf3<tm1Bal>/Traf3<tm1Bal> PMID:8934568
- Ica1 (islet cell autoantigen 1): Ica1<tm1Mdos>/Ica1<tm1Mdos> PMID:11751995
- Mtor (mechanistic target of rapamycin kinase): Mtor<tm1Lgm>/Mtor<tm1Lgm> PMID:21079150
- Arhgef6 (Rac/Cdc42 guanine nucleotide exchange factor 6): Arhgef6<tm1Kdf>/Arhgef6<tm1Kdf> PMID:18378701
- Il6 (interleukin 6): Il6<tm1Kopf>/Il6<tm1Kopf> PMID:20083667
- Stk38 (serine/threonine kinase 38): Stk38<tm1Hem>/Stk38<tm1Hem> PMID:20551432
- Icam1 (intercellular adhesion molecule 1): Icam1<tm1Jcgr>/Icam1<tm1Jcgr> PMID:7911822
- Aktip (AKT interacting protein): Fts/Fts<+> PMID:8598454
- Icos (inducible T cell co-stimulator): Icos<tm1Mak>/Icos<tm1Mak> PMID:11343123; Icos<tm1Dgry>/Icos<tm1Dgry> PMID:17549732
- Rel (Rel proto-oncogene, NFKB subunit): Rel<tm1Brv>/Rel<tm1Brv> PMID:9529314
- Selenok (selenoprotein K): Selenok<tm1.2Itl>/Selenok<tm1.2Itl> PMID:21220695
- Nlrc5 (NLR family, CARD domain containing 5): Nlrc5<tm1.1Ggaur>/Nlrc5<tm1.1Ggaur> PMID:22412192
- Ptpn22 (protein tyrosine phosphatase, non-receptor type 22 (lymphoid)): Ptpn22<tm1Achn>/Ptpn22<tm1Achn> PMID:14752163; Ptpn22<tm2Achn>/Ptpn22<tm2Achn> PMID:14752163; Ptpn22<tm1.1Draw>/Ptpn22<tm1.1Draw> PMID:23619366; 1 more
- Plec (plectin): Plec<tm3Gwi>/Plec<tm3Gwi> PMID:16344482

Phenotype: abnormal T cell physiology
any functional anomaly of lymphocytes that are responsible for cell-mediated immunity and immune system regulation
Identifier: MP:0002444
Synonyms: abnormal T cell function; abnormal T lymphocyte function
Parent terms: is a abnormal lymphocyte physiology
Child terms with annotated genes: abnormal T cell activation (312); abnormal CD8-positive, alpha-beta T cell physiology (100); abnormal regulatory T cell physiology (26); abnormal CD4-positive, alpha-beta T cell physiology (157); abnormal T cell apoptosis (93); abnormal NK T cell physiology (14); abnormal memory T cell physiology (17)
